3-methylglutaconic aciduria type 5
Xenopus laevis, Alliance of Genome Resources disease annotations

A 3-methylglutaconic aciduria that has material basis in homozygous mutation in the DNAJC19 gene on chromosome 3q26.33.

Identifier: DOID:0110000
Synonyms: 3-methylglutaconic aciduria type V; DCMA; DCMA syndrome; dilated cardiomyopathy with ataxia; DNAJC19-related condition; DNAJC19-RELATED DISORDERS
Parent terms: is a autosomal recessive disease; is a cerebellar ataxia; is a 3-methylglutaconic aciduria; is a dilated cardiomyopathy
Evidence codes: IEA electronic annotation

Associated genes (1):
- dnajc19.L (DnaJ heat shock protein family (Hsp40) member C19 L homeolog): implicated via orthology, IEA based on DNAJC19 (Hsa)
